# PMC10206047-Table1.XLSX-Sheet1-AKNA AKNA

Organism: Homo sapiens
Source: Enrichr library Rummagene transcription factors
Set type: gene sets mined from supplementary tables of open-access papers
Resource: https://rummagene.com/

Genes (20):
- ADAMTS12 (ADAM metallopeptidase with thrombospondin type 1 motif 12)
- BIRC5 (baculoviral IAP repeat containing 5)
- CFHR3 (complement factor H related 3)
- CFHR4 (complement factor H related 4)
- CSF1 (colony stimulating factor 1)
- CSF3R (colony stimulating factor 3 receptor)
- FCGR1A (Fc gamma receptor Ia)
- FCGR1BP (Fc gamma receptor Ib, pseudogene)
- GABARAP (GABA type A receptor-associated protein)
- IGSF6 (immunoglobulin superfamily member 6)
- IL2RB (interleukin 2 receptor subunit beta)
- ISM2 (isthmin 2)
- LMNB1 (lamin B1)
- MC5R (melanocortin 5 receptor)
- PQBP1 (polyglutamine binding protein 1)
- PRC1 (protein regulator of cytokinesis 1)
- S100A8 (S100 calcium binding protein A8)
- ST8SIA4 (ST8 alpha-N-acetyl-neuraminide alpha-2,8-sialyltransferase 4)
- TREM1 (triggering receptor expressed on myeloid cells 1)
- ZCCHC2 (zinc finger CCHC-type containing 2)

Study: PMC10206047
